TCF21 (transcription factor 21) (part 1 of 4)
Homo sapiens, GTRD 20.06

Method: at least one ChIP-seq meta-cluster of the factor in the promoter, -1000 to +100 bp from the transcription start site

Bound genes (9966):
GALK1, ZNF582, PMAIP1, ENSG00000232912, VEPH1, SNX25P1, THAP6, CEACAM16-AS1, HARS1, SLC37A3, LNX2, NEU4, HTR5A, TTTY16, LOC105369167, AKR1B1, TMX4, ABCB9, DNAH2, MIR645, COG8, NTAQ1, ENSG00000258256, RNA5SP243, GTPBP1,
C5AR1, ENSG00000150526, EMG1, LINC02317, APOBEC3C, UBE2V1, ENSG00000272822, ENSG00000214145, MED31, RPGRIP1L, ZNF195, EOGT, RFXAP, SLC35E4, NIBAN3, NQO1-DT, ENSG00000266575, SHMT2, ENSG00000223653, NRF1, NACA, ZDHHC24, PAPSS1, RBM18, HNRNPA1,
ENSG00000257303, ZBTB1, AF181450.1, PYROXD2, ZC2HC1C, DGKE, IGBP1, ZNF432, AL161785.3, ARL2-SNX15, NDE1, ACOX2, TOMM22, LOC124903420, AL139280.1, PIK3C2B, SYTL1, CHD4, ZC3H3, LINC02028, CASTOR3P, TCF12, ANKRD13C, LEMD1, ZNFX1,
ENSG00000256540, SLC38A12, BRCA2, LOC101929609, TTLL5, NUMBL, MICALL1, TMEM186, LOC124900275, AL049796.1, TSC22D4, RBM15, SLC26A4, PIAS1, SLC39A13-AS1, LINC03100, GPRC5C, RAB36, EPHA5, PANX1, MAPK1IP1L, OSMR, RSRC2, CIT, WDR1,
DNER, ABCA5, ATP2B4, MBD4, SPIN2A, EHMT1, AP3B1, CCDC88A, SRFBP1, CLK4, MBNL2, ABI3BP, ATG101, RGS20, TRIL, SCHIP1, GOLGA4, RRAS, TMEM167A, FAM3C, TRIM47, LAX1, ENSG00000266306, LGALS8-AS1, KLHL12,
CFDP1, TNIK, FHIP1B, SLC45A4, FECH, ASPH, SETD5, TMEM37, ENSG00000228288, DENND5B-AS1, VCL, ENSG00000167807, REL, AC254633.1, TPM2, FAM167B, RPL32, NAB2, ZFAND1, REL-DT, MMP11, CALR, LOC105371062, AKAP13, CCDC14,
LINC00254, ADAMTSL4, PTOV1, PROX1-AS1, HDAC6, MAFA, CA5B, AC087521.3, ZNF3, SLC35B2, AC091965.1, MSH3, CLN5, AP005264.1, PPP1R14B, CERS2, BIN1, WDR20, ENSG00000258704, NRXN2, ENSG00000156273, GRIK4, PITX1-AS1, AL161937.1, CLN3,
SYMPK, ZNF678, RBL1, CCNH, INPP5F, GAB2, PDZK1, SUGP2, DAB2IP, JPX, ARMC7, ATP6V1G1, AC068051.1, NUTM2A-AS1, PNPLA6, IDH3B, ZNF25, PSMD1, GALC, LAMA5, CXXC5, TSG101, APLP2, WDR48, LOC124904642,
AARS2, DPF2, IGSF11, SYNM, SCYL3, ENSG00000251298, NOM1, ZNF25-DT, VAT1, MYLIP, SCAF1, ZNF592, EGILA, AC018653.3, CEP192, PI4KA, ENSG00000261553, ZFAND5, DNASE1L3, ENSG00000254779, CRYBA2, YTHDC1, CHD9, ANGPTL6, AL662791.1,
LSS, LMO7, RPL7AP83, MRPS18A, AC123595.2, ZNF576, LOC105371956, LRBA, AC124067.4, MROH1, ATG9B, CTNNBL1, ENSG00000230385, ATP1A1, FNDC3B, ZNF451, HSBP1, KLHL22, UTP25, KRI1, ENSG00000263627, JMJD6, TRIM62, ENSG00000279859, TRIM69,
ARHGEF17-AS1, RNU6-952P, RHEBL1, RRAD, AC013565.3, ZNF774, POPDC2, PCGF2, POPDC1, PPP1R15A, DNALI1, HDAC7, ENSG00000223797, ALKBH3-AS1, TRIQK, AC016831.1, CA13, GGACT, ENSG00000279340, LINC01960, SLC25A36, SIVA1, PUDP, PHLPP2, ENPP3,
AC069079.1, AP2A2, METAP2, RSAD1, ST7L, SPG21, ZP1, ATP6AP2, BX322234.2, TPD52L1, TTC21B, DONSON, WDR25, H4C13, LSM7, USP28, FADS1, VEZF1, AKAP2, PTPRS, MRPS30, COQ6, SLC20A2, ACOT7, ENSG00000164053,
AC012645.4, CARD19, BAIAP2, MIR762HG, FBXO33, ENSG00000243302, RORA, GANAB, AK3, ACO2, MYLK, TEAD1, ENSG00000273106, ENSG00000223838, ENSG00000278941, RNF135, REV1, IRF2BPL, UBE2V1P4, AC008063.2, IMP4, ENSG00000254481, SPRING1, VAV2, AL118558.3,
SRP54, GTF3C4, REXO4, PPIL2, AC021422.1, RNU6-107P, NQO1, LOC124904769, PIGL, KITLG, LDB2, SASS6, HERC3, ATXN7L2, ENSG00000225981, RANBP3, ENDOU, SLC43A3, KLHDC3, ENSG00000267191, IL40, SAR1B, AC108449.2, ENSG00000242337, WBP4,
NDFIP2, HGSNAT, GMCL1, GDPD4, IRAK1, AL355075.3, DKK3, ARL8B, SAP30L-AS1, ENSG00000226856, ENSG00000196951, PHOSPHO2, NUMA1, AFDN, AC004908.2, ENSG00000233352, ACBD4, AL157813.1, ZNF594-DT, HSD11B1, RNF139-DT, ENSG00000133961, DLL3, POLQ, FARP1,
FCSK, ACOT13, MIR4437, LOC100419058, PTCH1, SNX13, RNU6-188P, SPATA17, ELOVL2, ENSG00000228814, PTDSS1, CIAO3, NSG2, ZNF473-AS1, STK11IP, SH2B3, ENSG00000260526, IFT46, AL049775.2, UQCRB, PTPN13, TTC9C, ENSG00000256837, ENSG00000237864, PARP12,
GTF2IP4, PRELID3A, LINC02843, ABHD11, SLC12A2, MIR27A, DPH6-DT, XPO7, LOC102467226, PDCD2, SUPT16H, SCARB1, MIR3678, STAM-DT, AL158211.3, ENSG00000225742, ENSG00000226853, GARNL3, ENSG00000253702, PKMP3, MTHFD1L, NHEJ1, TOPBP1, PRR7, LINC01625,
GOLT1A, AC010632.1, ZNF33B, ORAI1, TBL3, STN1, LAMA2, AC083843.2, LOC105371401, EPAS1, C1orf167, LRRN3, FAP, ENSG00000233858, ENSG00000260622, GDF9, C1RL-AS1, C7orf57, ENSG00000258957, APTX, LOC105369908, CENPQ, PCMTD1, STRA6, CCNB1,
FAN1, MAP3K3, SAP30, RTCB, ATP11A, FADS2, LOC101927572, SLAMF9, TOMM5, METTL1, EPM2A, AL357033.3, DEPDC1, EEF1B2, SLC7A5P1, AC105046.1, CTSL, ADSL, ORMDL2, YY1, ADGRF5, PTPN23-DT, ANO3, CC2D2B, OPHN1,
USP48, BICD1, ZSCAN16-AS1, HARS2, OSBPL1A, SLC39A3, VIM, STYXL1, AL031280.1, TBC1D14, ENSG00000255121, LIX1L-AS1, AC027801.3, ZDHHC1, IL1B, AL138831.2, SPA17, AC022098.4, SPRY2, ACOX3, PER2, HPS3, FUT8, TECR, DNAJB5,
RPS29, SMG1P5, TCTN1, CNNM2, NCSTN, CCZ1P1, MAGI1, NAA40, SMAD1, PPID, ZNF239, TMEM243, WDTC1, ZBTB11-AS1, ENSG00000225914, GRSF1, COLEC10, ARHGEF9, GLG1, EPCIP-AS1, ZDHHC18, KTN1, ENSG00000203441, CHCT1, BX323046.1,
TUBAL3, ENSG00000249743, PRPF8, LINC01623, RNU1-6P, ENSG00000167774, IL6R, RNA5SP304, RSAD2, CMKLR2, ENSG00000225259, RXRA, CEP162, AL360270.3, ENSG00000276141, Z99572.1, PPEF1, SLC38A6, PSMD3, C3orf62, MARVELD3, S1PR1, LIPT2-AS1, ENSG00000256083, POLR1E,
SMTNL2, MIR3663HG, MIR1284, ATP6V0E1P1, ENSG00000250684, RPLP1P13, AC092143.2, KIAA2013, LOC105371430, ENSG00000230438, AL513523.3, TMEM51, EAF2, ENSG00000280987, ZNF724, PER3, KIAA0586, PRCD, ADAM19, MIR1915HG, AVPI1, LOC124900638, ALDH7A1, LSM12, ZNF56P,
TAF1D, NR2C2AP, TXNL4A, SYF2, TRGV7, EIF4ENIF1, ENSG00000283299, HSPA2-AS1, CDK18, MCEE, PSMG4, ZNF668, FRY, ENSG00000254811, ENSG00000275103, FBXO10, NAA25, ITPK1, PLPPR3, MORF4L1, ENSG00000282278, NACAD, EPHB3, SPSB4, HRAT17,
ZNF106, ENSG00000269590, HTT, DCPH1, AC027288.1, SWI5, CCDC186, EMILIN1, TGM5, DRC8, ROBO4, CRCP, AC015802.5, UGCG, ENSG00000251131, PDE4D, AC115102.1, MCCC2, GATA3, AP001046.1, RAI1, ENSG00000271680, DERL1, ANO1, LOC124900193,
SORT1, MMS19, AC104564.5, ECE2, NPRL2, ZNF84, PIAS4, SH3TC1, RANBP9, BICRA, LOC102723701, LINC00563, AL132857.1, ENSG00000255899, ENSG00000255992, AC016526.4, CYTOR, TMPPE, HSPB6, RBM4B, MBL1P, MTFR2, RALGPS1, UGGT2, CMAS,
PTPN14, SNHG31, AP001363.2, ALG1L9P, MAN1C1, CDH13-AS2, AJUBA, ENSG00000240063, AC015712.7, ASTE1, CDK2AP1, HSF1, ZSCAN31, NXPH3, MTSS1, PIK3CA, PPFIA3, ENSG00000276089, FAM219A, SELENOH, FIP1L1, AC007731.3, TRA2B, MIR6068, IRAK1BP1,
ZNF341-AS1, MAPK6-DT, LOC124903037, PNPLA8, GLIPR2, ARHGAP28, SMC3, SMIM2-AS1, TBL1X, ENSG00000255104, TMEM70, VWA8-AS1, PRPF18, GRHL3, YRDC, CHIT1, C20orf204, ZFAND2A, ENSG00000260923, PRDM4, HRCT1, PHF5A, PPCDC, AC009403.2, EI24,
ENSG00000233058, BBS12, FRMD6, TRIM34, IFFO1, LIMCH1, AK6, AL683887.1, ENSG00000262879, POLR3B, DUS4L, HLA-DOA, MACROD1, E2F2, POLR2L, NOL3, SYNDIG1, SDSL, SPINK4, SUCLG1, GHRL, DOCK6, AC008080.3, ZNF682, AC092807.1,
TNFRSF19, MRPL27, TAF12, TET3, NBAS, MIR6780B, LINC01585, DDX51, LINC01619, PLAT, WDR74, IPPK, GSE1, ZNF503-AS2, ENSG00000266501, CFAP99, GLIS1, ENSG00000267194, SULF1, HNRNPA2B1, HSPB1, EEF1A1, MRPS21, ENSG00000272170, LRRC14B,
ZCCHC7, NOC3L, H2BP1, TRIM59-IFT80, FRRS1, NT5DC1, CREG1, KIAA0930, BTBD19, MDM2, MRPL11, PCNX4, FAS, PTGES, AC135371.1, TSPAN19, ENSG00000231206, SLC7A7, RGS9, TM9SF2, DXO, CD9, SNORD25, ZSCAN18, AC024451.4,
RNF149, SMG5, LOC105372165, NDUFA5, LINC01844, ZDHHC3, NDUFA7, CCDC102A, TMEM63A, ADD3, LOXL3, ENSG00000270504, LINC00184, ANKMY1, RHOF, LINC01145, DLL4, COL9A2, SSR2, DNASE1, TDRD7, GDPGP1, LINC02366, ACBD5, RICTOR,
PLPP5, RNU4-60P, EIF2S2, CSTPP1, TOP1MT, LRRC37B, ZMYND15, STX6, ORC2, AIP, AC007249.1, ENSG00000279500, LINC02530, ABCC1, LINC01531, ZNHIT1, UTP14A, NFYA, ENSG00000280050, COX6CP5, ELAPOR2, ITGB8, TMEM100, SH2D6, CCDC9,
Z99943.1, RPS11, ALDH18A1, DEPDC5, GMFB, RNA5SP492, CDIPT, ARF5, ANKEF1, HIPK1-AS1, ENSG00000267321, SMAD7, KLHL24, AC011815.1, EBLN3P, GFAP, LOC100419700, CUL3, MMADHC, RNU7-27P, COPS8, MAX, U2SURP, BCL7B, CFAP20,
GALK2, ZNF513, ENSG00000205534, THADA, KCTD20, ENSG00000275646, GON4L, ZNF808, ENSG00000263884, ENSG00000276784, ENSG00000214265, LINC00968, AC097372.1, HLCS, TPCN1, FBXL9P, AC004817.3, WDR45, RNF13, RAB20, ELMO2, USPL1, KRABD5, PDLIM3, LMTK1,
KLHL25, CCNY, KATNB1, BNC2, ENSG00000234076, TARBP1, TCN2, APPBP2, RPL21, DGKD, LINC02112, ENSG00000206145, FAM87B, LOC105372253, SCAF11, GDE1, PHYKPL, GMPPB, CPB2-AS1, NFKB1, ENSG00000260081, PSMD9, METTL21A, CNOT12, MINDY1,
DLGAP4, EPS8, SH3GLB1, ENSG00000259115, GALNT14, CARMIL2, ADCY1, ALDH1L2, SP100, ENSG00000255835, PPP1R16A, MIR4435-2HG, TIPIN, SEC61A1, C1QTNF9B, ENSG00000258633, ADAMTS18, ENSG00000269476, TBC1D23, YIPF3, RNU4-2, RHOB, ELOVL2-AS1, MUS81, CCDC83,
COX19, AFAP1, XIST, LOC105372430, ENSG00000261717, FLJ33534, ENSG00000224361, AP003059.2, BYSL, PALMD, AC090844.2, ZBTB20, SDHC, MIR4710, PRICKLE2-AS3, CACNA1A, LONP1, PRKCD, NBEAL2, PLEKHM1, RABGEF1, LIPT2, AL117332.1, POLH, YLPM1,
DUSP16, ING5, SLC2A5, AC012150.2, DHX8, ZFHX4-AS1, AC099508.1, AC007907.1, MTOR, CRLS1, SNORD26, EZH1, ID1, ENSG00000246250, HPS4, DALRD3, GTF2IRD1P1, ENTPD7, VPS13D, ZCRB1, AC006238.1, LOC124907880, ENSG00000261242, LOC124907725, FRMD4B,
DRAM1-AS1, ANKHD1, LOC102724624, BTF3, ZSCAN5A, EVA1C, ACTR10, CIB1, NRBP1, RNF166, ARMC5, C14orf119, EEF1G, ZNF254, ETHE1, HIPK1, ENSG00000274500, ENSG00000254192, BAHCC1, NOVA1-DT, YTHDF1, IFI27L1, CYGB, LOC101928008, ENSG00000265799,
FHL2, EIF3J-DT, RNU6-1, ABTB2, WDR70, TTYH2, PHF13, ATP5ME, ENSG00000239995, KIF9, ENSG00000197182, MYOM1, RAB3IL1, AC087623.1, FKBP5, ST3GAL2, LOC101929566, FAM107B, ENSG00000280893, VAPB, ENSG00000248903, IRAK2, UBE2G1, KCNJ2, NUFIP2,
MAP3K8, AGPAT4, CCDC106, LRRC51, SSTR3, C19orf81, EIF4A3, USHBP1, SOD1, CCHCR1, SREBF2, PHRF1, MDC1, SPRYD3, CPEB1, AL049569.1, SRD5A3-AS1, DPY19L4, LOC646012, MSRB2, MAP2K6, CISD1, VPS37C, AC009486.1, KRT8,
TRAJ23, TRIM22, INO80B-WBP1, ZNF557, GPC2, AL020994.1, GFPT2, STIM1, CD46, DZIP1L, ENSG00000251614, TATDN2, AC010997.3, PTPRH, SNHG1, HCG9, TMEM128, NRP1, ZNF692, PPARD, WDR5B-DT, MOK, MPZL3, THSD4, ENSG00000259060,
PLXNB3, SAT2, YWHAG, NAGK, MIB2, HERC1, TENM4-AS1, CDC25A, CCN4, PLCL2, DKK2, SLC2A4RG, TRIB2, HCG15, TXNRD1, ZNF462, BRD1, ATOSB, ENSG00000263212, ZNF791, ENSG00000258728, ENSG00000220378, AC008264.2, LIPA, XPO5,
ENSG00000238231, AL020996.1, AMZ1, AC026469.1, LAP3P1, MCM4, SIL1, SLU7, PSMD6, PLA2G6, NEXN, FLVCR1-DT, YIPF2, SAYSD1, ENSG00000178636, B4GAT1-DT, DCDC2B, AKAP19, ENSG00000232352, SMAP2, AC025162.1, ENSG00000270761, ESM1, TTC28-AS1, RHBDL2,
SRSF11, AC100832.2, OGFOD2, RGS3, SESTD1, HINT2, ATF5, FKBP14, AL139124.1, ENSG00000249740, ZNF383, CUL5, DNAJC25-GNG10, ENSG00000249249, SLC5A10, NRG1, SPATS2, ESCO1, PRXL2C, HIGD2A, CRELD2, AMANZI, ENSG00000228801, SLC22A15, CLIC4,
M1AP, POLA1, TRAFD1, MAIP1, PPP1R9A-AS1, CASP3, ADAMTSL5, RPS24, ODC1, RPS28, C6orf132, IFITM5, LIPG, LRRC78P, MMP24OS, LAPTM4B, NOS3, NAMPT-AS1, RASSF1-AS1, OTOF, AC016027.1, MAP7D1, ENSG00000262703, CENPT, AL161421.1,
SLC35F4, WWC2, OSGEP, MIR942, CNBP, GTF2IP1, RN7SL304P, MIR23A, LINC00670, PTGES3L-AARSD1, XPC, ENSG00000265316, RPN1, ZNF274, EIF2AK3-DT, AC026458.2, PPM1A, HSD17B8, C1orf53, HKDC1, AL158817.1, PRRG3, ENSG00000244541, EPS15L1, AC090948.2,
SNRNP25, ID2-AS1, AC010761.5, ZNF394, DDHD1-DT, CEP83-DT, TSTD2, ENSG00000270344, NGF-AS1, NEDD4L, LRCH1, ROR2, FOXJ2, AL357500.1, MCM8-AS1, XRCC6, TDP2, CCDC150, SCNN1D, TXNDC9, UBXN2B, AC009063.3, EIF2AK4, DCAF4, MFN1,
CACNA1G, PSD, MEX3C, UBXN2A, ENSG00000280161, IQCB1, MIR4470, ENSG00000272556, HMGB1P50, HMGB2, HMG20A, PIAS3, FAM178B, GSTZ1, MAP1LC3A, SYNE1, AC121761.2, ACACB, ITGB2, TATDN1, MRPL22, BDP1, CCDC34, PCBP2, OLMALINC,
NPSR1-AS1, MRPL9, ENSG00000260498, PLEKHB1, CEMIP2, ENSG00000242147, STARD3, ETV6, TFAP4, LXN, SNORD27, RNF145, MLECP1, ZNF253, ENSG00000258380, ENSG00000234724, SYNJ2, ENSG00000259300, AC073957.1, AC020659.2, AC055764.2, MAGOH, ENSG00000267751, LMNA, AC064836.3,
FHOD3, AC090559.2, FPR1, TAF8, RPL17P14, DHODH, ENSG00000235237, ENSG00000267517, ENSG00000258981, SDE2, AL035045.1, TP53INP1, ENSG00000269038, RAB24, PPP1R7, MFSD11, EFNB1, RPUSD4, ARHGAP26, SPTBN4, ENSG00000249852, CLDN2, NOC4L, FDPS, SIAE,
ENSG00000283663, HDAC4-AS1, AC007601.2, SPAST, RNU4-41P, ANAPC2, AXL, ZBTB33, CDC73, MARK4, VSIG10L, RN7SKP241, AC103740.2, ENSG00000272524, RMC1, ELOF1, NAGA, CRTC2, CFAP410, TGFBR3L, LATS2, SPATA1, PELI3, CD82, BCDIN3D,
MAFF, ZNF407-AS1, FBN1-DT, ENSG00000205625, ADAR, SLC9A1, GATA4, DNM3, TMEM183A, MIR4458HG, POLR2K, MCTS2, TRIM32, CHAF1A, MIR5695, HSF2BP, PABPC5, TNFRSF10B, ACAP2, KCNIP2-AS1, ENSG00000280537, UBE2A, PIANP, HNRNPUL1, TIA1,
DNM2, AC012368.1, ENSG00000262304, VWA8, ENSG00000215146, RAB8A, MRPL22P1, C6orf120, DHX58, POP4, WDR62, EFEMP2, DTNA-AS1, CLDN16, LOC124909446, SURF4, RAB33B-AS1, LINC02901, AC022007.1, ENSG00000274322, SEPTIN7P9, TIGD3, RDUR, IPO5, KCNJ5,
SLC67A1, FAM76A, LMO4, ENSG00000140650, FAM124B, PKNOX2, DNAL4, AXIN2, AL353651.1, U2AF2, ZHX3, WASHC2FP, FBXL13, GSTCD, ENSG00000186940, ABCF1, SIX4, MT1X, CHCHD2P1, MVK, CELF1, LRRC46, S100A12, DENND3, CIBAR1,
MIR455, SCAT8, ENSG00000260285, HCG18, CLTB, LINC01411, HAUS3, CHMP1A, ZMIZ2, MECR, BMPR1A, CHCHD7, ENSG00000279086, PRKD3, MAPRE2, NFATC4, SNORD37, LYST, NIN, GABBR2, TCEA2, ENSG00000244479, ADGRB2, M6PR, ENSG00000244513,
LOC107984195, AC113398.2, ENSG00000235888, CREB3L2, MYORG, PSMD6-AS1, CHORDC1, MANBAL, AC127496.5, EIF4H, PLK3, CRTC3-AS1, LSM2, NDUFC2, HIRA, SLC25A13, TYK2, SLC48A1, FN3K, TM4SF19-AS1, BRMS1, GPR107, ZBTB7A, SKIL, SCAMP1-AS1,
ENSG00000277718, AMPD2, ENSG00000249057, TLK1, UBE2R2, MED15, RNU6-784P, SLC25A38, NARS2, SPRTN, ENSG00000283590, GAPLINC, NAA30, TMEM105, LINC02039, TBC1D10A, INSL6, GLIPR1L1, ENSG00000261574, LUC7L3, CPD, ENSG00000272273, SLC35B4, ENSG00000236677, GLI2,
CDC37L1, OAZ3, USP3-AS1, DCUN1D4, MFAP2, AC003102.1, AC008443.4, CHD3, ZNF189, ENSG00000277968, MYCL-AS1, LRRC49, BROX, NECTIN1, CYTH1, API5, LARS1, ACSM3, C20orf203, RPL36AL, KCNK2, AL137009.1, EXOC3L4, C12orf75, PLEKHA3,
STKLD1, LOC101929104, REELD1, CEP83, ACIN1, GALNT15, ATG2B, RAB6B, ARHGEF40, RANBP3-DT, NIPAL4, SNUPN, MANCR, TMCC2, ENSG00000224441, FLNB-AS1, CPA4, HOXC11, CAPN5, ENSG00000257489, ENSG00000254027, BMS1P1, ZNF23, RIF1, CFAP36,
TLR6, RPL37, ZSCAN20, SEPHS1, ASF1B, OSBPL10, ELK1, LRRC37A5P, LCA5, ABCC4, IDE, RAD51, AGPAT4-IT1, SRP72, AL022313.2, KIAA0753, KPNA6, ZNF875, ARL16, BMS1P14, TCOF1, USP13, MYL2, ENSG00000229766, KRT17,
ETNK1-DT, AC092807.2, ENSG00000238045, WTAP, CCT2, PDSS2, ENSG00000268744, G6PC3, TCEAL8, RAPGEF2, LOC107985020, VSIR, EIF5A2, ERMN, KATNA1, ENSG00000258793, UBE2D2, MIR4492, ETS1, DEGS1, SLC2A2, PLXND1, LOC101929408, RPS7, BCL3,
ZAR1L, ANKRD55-AS1, ZFAS1, LOC100287148, SLC6A12, MOCS3, AC021016.3, AC099541.1, ENSG00000272853, TERF2, ENSG00000231770, PURB, C22orf46P, KMT5B, BRD9, AP3D1, TRD-AS1, C2orf92, GSTA4, HDAC9, ENSG00000253852, CIMIP2C, FERRY3, CENPA, ENSG00000231711,
DENND1A, RUNX2, LY6S-AS1, MIR1245B, AMOTL2, RNFT1-DT, PTCD2, DEF6, PRKDC, ENSG00000235679, HHIP-AS1, DENR, KIF22, SLC12A9, ENSG00000280139, SLC38A9, SLC25A28, GAB3, TMEM165, COL6A4P1, MTARC1, C11orf96, CDK5RAP2, CITED4, SMIM29-AS1,
SNORD42B, ENSG00000229101, PCNP, FIGNL1, FIBCD1, GID4, LBX2, NLRC4, RUNDC1, TIMM29, SMKR1, TMEM14C, EIF2B1, LOC124905092, ENSG00000279925, PIP4P1, AC080129.1, GZF1, ENSG00000245112, ENSG00000261635, C7orf25, AC005845.1, ENSG00000259023, GRK6, MVP,
PXDN, AMIGO3, MYO1D, TXNDC15, TSLP, SMIM10L2B, ENSG00000270896, SOX12, RN7SL444P, ENSG00000223745, LAMA4, MAST4, G6PD, LOC124901990, COQ8B, ADGRL1-AS1, CRYGS, UMAD1, C2CD3, RNF141, AMZ2, SLC25A26, ENSG00000272384, SLC14A1, TAPBPL,
EXOSC4, KCTD6, LINC01366, ZNF581, RN7SKP192, LITATS1, NANOS3, RNU4ATAC, USE1, CES4A, VTRNA1-2, COPS5, CAND2, ENSG00000152926, C1RL, TMTC4, TBC1D24, SYVN1, IFIT3, CACUL1, PTBP1, EGFLAM, SSR3, LINC00473, TRPC6P5,
C2CD2, LINC00303, GINS2, SIPA1L3, CDV3, PDRG1, ATPAF1, APOBEC3D, CENATAC, AL645939.4, MCRIP1, AC004241.2, AP2B1, MGP, IFRD1, LETM1, TFB2M, FZD2, DSTN, FSTL4, ZACN, PCBD1, SAMD13, MIA2-AS1, MIPEPP3,
U2SURP-AS1, RPL23A, RHOG, BCLAF1, AL590133.1, FBXO31, WARS2-AS1, PRRX1, CIMAP3, PHC2, RPS20P9, TEX30, MFHAS1, ABI1, TLK2, RHBDF2, ADSS1, ZNF354A, PMS1, CRADD, HADHB, LOC124905013, SGMS2, SCRN2, VAMP4,
EEPD1, CEP44, STK3, SYTL2, CBLN3, ERAL1, FANCA, MIR449C, RNU6-1223P, CHST12, AC135050.4, RAB10, AL035404.2, LENG8-AS1, CCNG1, IKZF3, SMPD4, CNTNAP2, AC011445.2, UBR1, AC016168.1, GLUD1P2, PLSCR3, ANKRD18B, NMRAL1,
LINC02734, NKTR, CCDC57, ENSG00000231304, SNX9, AC007029.1, CFL2, CTPS2, RFX1, POLDIP3, BRD3, GUK1, AC010761.6, LOC124906209, BTBD3, LINC01547, HIST1H3B, AC114956.1, TTC39C, ENSG00000273297, NXT1, ADGRE5, LINC02985, SLC11A2, UBLCP1,
DYRK1B, POP7, ZNF84-DT, AL022157.1, EML2, PDGFD, YAF2, PDP2, TP53TG1, CDC25C, RPS6KA2, SVIP, CEP295, SETD4, ENSG00000248235, EXOSC5, CCNB2, AC020611.2, ENSG00000274006, SMC6, ALK, ENSG00000245750, ENSG00000225398, CNN1, MRNIP-DT,
AC099524.1, EGFLAM-AS5, EFCAB14-AS1, NAV3, ENSG00000214826, STK17A, MTIF3, PLAA, CCSER2, SECISBP2, ZFX, DNAAF10, FOCAD-AS1, KEAP1, RGS2, FER, LOC105370185, PCM1, ENSG00000253917, FEM1C, FNDC5, ENSG00000182621, SMIM19, EDF1, RPRD1B,
ZNF200, CLN6, ZNF436, UNC119, CREBBP, TBC1D15, POLM, AL157762.1, WNT5B, ENSG00000105889, PMFBP1, ZNF391, ZNF473, AP5S1, NDUFA6, LOC124900268, PPM1J, PFDN6, ENSG00000274922, CTSS, ZNG1E, LSP1, EHBP1L1, ALDH3A1, AC069503.3,
LOC124900217, PDXDC1, DNAL1, AC018653.1, ARL14EPL, CPNE7, GPSM3, DLG2, DAAM1, S100P, TDRKH, LRP4-AS1, NMI, TBC1D16, C21orf58, RNU6-601P, PTPRK, BDH1, PYURF, TRAPPC12, DLGAP1-AS6, SGO1, MAZ, UBAC2, LINC01535,
ZDHHC16, FANCD2, ZNF354C, ESRP2, DOK1, ENSG00000272896, SLC9D1, NYAP1, PLXNA4, NAA80, ARSD, LPCAT4, RAB35-AS1, AC124276.1, NEDD4, ENSG00000236658, ENSG00000243280, VPS8, GLI1, AKR1B10P2, ENSG00000267173, EHD2, ENPP2, SLC41A3, SMOX,
KIF1C, ENSG00000227492, ENSG00000151067, TAGLN2, CDC42EP5, RNU6-430P, FBXO22, NR1H3, TAP1, ZNF687-AS1, SH3YL1, TGFBI, FKBP9, ENSG00000279742, GPAA1, ENSG00000225112, LOC112268198, TNS2-AS1, SLC25A51, SPOP, TBC1D19, AL591222.1, PTPRD-DT, PHYHD1, GRIN2A,
SPOCK1, ENSG00000258627, RNU6-531P, NRROS, MC5R, DIAPH3, ENKD1, TXLNA, PFKP, ENSG00000228144, PLLP, PXYLP1, PRKRIP1, DNAJC4, NBPF1, HAND2, LINC02870, KDM2A, KLF2-DT, RNA5SP40, PRAG1, CTBP1-DT, CASTOR2, AC004069.1, NDUFV2,
TNFRSF1A, PLEKHJ1, ENSG00000250264, CBX3, DCLRE1C, MIR3065, TBC1D10B, AFF4-DT, AP4B1, ITGB7, SNORA17A, TAF4, EIF1AY, CERT1, RNU6-826P, TOM1L2, ENSG00000267986, PIGU, PSMC4, ESRRA, LNX1-AS2, ENSG00000247324, TMED3, KAT5, LRP3,
KLHDC2, RASGEF1C, CNIH2, ENSG00000273536, FOSL1, GNG5B, ZFP28, ZFP62, SMARCE1, B3GALNT2, ENSG00000259348, MIF, SLF2, PSMB9, PHF20, AL096869.3, TRIR, OSER1, SRC, AC022784.3, RPS23P3, PTGES2-DT, COL9A3, ENSG00000224260, LINC02739,
AC106037.3, TIMCC, ENSG00000250222, ENSG00000259799, AC006159.2, KIAA1191, MLH3, ENSG00000237352, LINC02532, METTL2B, ENSG00000255159, NDUFAF6, MAP3K6, STX8, POLR3D, PAICS, RNA5SP201, MIEF2, CDYL, AC025259.1, PRRT3-AS1, BANF1, TOMM20L, MYO1B-AS1, MFSD8,
MYBPHL, MKRN1, ATG16L2, PHLDA3, LTO1, ARSB, SLC9A8, GSK3A, ENSG00000278215, DAD1, CLDN15, TNFRSF8, SLC17A5, ZNF789, ENSG00000237273, CDC42EP4, ENSG00000260209, ALCAM, MCM3AP, BEND6, FAM20A, NEK7, DPH2, HDAC1, SMYD3,
ZNF367, AC245014.3, AC125603.3, RNU6-993P, CEBPB-AS1, ATXN1, MARK3, LOC101928893, EXD3, PRKAB2, SOS1, THAP8, NPFFR2, ENSG00000254854, AL138762.1, MRFAP1L2, TSPAN9-IT1, MIR28, ENSG00000267764, ENSG00000205622, HHIP, SREBF1, LRIG3, PPP1R13B-DT, GCHFR,
ZMYM5, ENSG00000277602, CSRNP3, ADGRE3, ENSG00000176222, ITGB5, ENSG00000151327, IFIT2, ENSG00000235151, UBASH3B, RPP14, PPIA, ZNF286A, MBLAC2, CCDC184, MRPL24, DLG4, PIGA, MRPL44, LOC124900192, GFOD3P, ANTXR1, ALG1, COL4A2, ASAP2,
SOX6, CDK11B, ENSG00000229407, S100A16, USB1, ANKRD28, ENSG00000279093, AC006581.1, TWIST1, RNF103-CHMP3, EPN2, PIK3C3, AC099314.1, AL020997.2, CCDC89, POLR3K, MIA3, PIK3IP1, AKAP12, ENSG00000276109, ENSG00000248626, ENSG00000279988, RNU6-466P, TRAF4, ITGA8,
OGG1, LPIN1, RABEPK, CDC14B, CFAP54, AL163953.1, MGAT1, AL359711.2, BANP, USP42, PPM1L, RABGAP1L-DT, APC, ZNF646, PRR13, ACAA2, NHP2, GMIP, AC006483.2, AL157786.1, NHLRC3, AQP10, SCP2, ERGIC1, MIR4530,
PFDN2, MFSD6, CD164, CELA2A, BMI1, ANXA2R, SFT2D2, APOL2, MIR3199-2, LOC105372988, IAPP, ENSG00000250629, ENSG00000277981, ANGPTL1, CDON, MAGI2, BCORL1, TMT1B, ZFAND2A-DT, MIR4739, SLC12A8, ENSG00000139323, ABCA3, CDC42EP3, SPATA13,
CISTR, ENSG00000228242, MRPL1, FAM161B, ENSG00000253552, ICAM3, BLOC1S6, FHOD1, PCBP1-AS1, FLII, PHF12, MTA2, NUCKS1, AC073655.1, LINC02360, TMEM119, SLC37A4, PER1, ERBB4, MIR584, SNX2, KCP, TSKU, MOB1B, RMP64,
CCDC47, RNF146, SCUBE2, AC092687.2, RIPK2, ALDH5A1, FLG-AS1, HINT3, WIPI1, ZNF217, CTBP1-AS, SLC44A2, ENTPD6, FAAP100, TEN1-CDK3, TSNAX-DT, ZNF596, SLC14A2, USP38, ZNF316, TRPC4, MIR3154, NAA20, LMLN, LOC124903629,
GREB1, ENSG00000223635, CAPNS1, ATP10D, UBE2Q2P1, TCF4, MVB12A, RBMS1, RFX8, APTR, ENSG00000228265, FBP2P1, ENSG00000185168, EML3, ME1, MCCC1, ENSG00000249333, BAD, BAZ1A, ENSG00000258082, ENSG00000148362, HOMER1, TRIP4, SMAD3, RAD51AP2,
ENSG00000227671, PLA2R1, INHBA, LACTB2-AS1, SYS1, CIMAP1C, LOC105370921, SOX2-OT, SRGAP3, TMEM132B, SELENOW, HIP1R, LINC01929, IL6ST, AL449266.1, CRACR2A, ENSG00000248807, KLRG1, PITPNM1, GLRB, SYT12, MRPL51, BCL6B, ANKRD39, SCARNA16,
ATG16L1, SLC35A5, NDUFC1, RN7SL38P, VWA3B, AC017100.1, PEX10, MIR3180-5, ENSG00000225978, MINCR, MRPL37, SEPTIN7-DT, ENSG00000225762, CDIP1, CAV3, PLEKHH3, COLGALT1, ENSG00000230910, LOC102724877, OXCT1, NEK11, RNF214, CHP1, ENSG00000225264, AC009107.1,
PNKP, MSI1, RPL7P30, CFAP263, PARL, LOC105377543, ENSG00000263873, ARHGEF19, MED26, ISOC1, ENSG00000250313, PROS1, ENSG00000279691, ZDHHC17, ENSG00000186369, ACTN3, GALNS, SAMTOR, RAB4B, PAK1, CYP1B1-AS1, TENM4, SLC2A8, QPCTL, MCF2L,
PANO1, ENSG00000247199, SOCS5, MFAP4, CCDC3, ENSG00000278863, ST20, RGMB, CMIP, IGLV11-55, DOLPP1, SNORA44, CETP, UST, ALG2, ENSG00000266013, INO80B, THBD, GRB2, MDH2, AC022778.1, EMC7, IFI44, TTLL3, PSMD12,
ENSG00000280339, ATAT1, AL353803.4, KIF19, ENSG00000260549, VPS11, NFE4, DNAJC27-AS1, LYPLAL1-DT, LINC00667, COTL1, SCAMP2, LOC124902769, SLC8B1, EGR1, LINC00607, TARS1, ENSG00000259577, MSANTD2-AS1, RN7SL738P, AL590787.1, AC079070.1, RBPJ, UBE2F, CCDC171,
IMPDH1, PUS10, THSD1, VDAC3, YWHAZ, SPARC, EHHADH, SDCBP2-AS1, CRAT37, SPIRE2, ZNF689, INKA2-AS1, GGA3, LOC100418723, SERPINB7, KIFC3, GULP1, AP000915.1, TNXB, CLPB, GNA15-DT, CEP57, HNRNPDL, CXCL2, BAIAP3,
TCEANC, LRP11, CAPZA1, CHURC1, PES1, DDR1, ENSG00000259349, ENSG00000282718, DDAH2, RPL10P15, ENSG00000271784, PPP2R5C, CYP1A1, ENSG00000253688, WSCD1, VPS26B, SARAF, HSD11B1-AS1, INTS6L-AS1, ARMC6, ARMCX5, CAB39L, CCDC124, AC096736.1, DENND4A,
PLEKHB2, SLC60A2, SANBR, RABAC1, TPI1, ENSG00000279164, ELOA, INTS11, HP1BP3, NFIL3, DYNC2H1, LEMD1-AS1, MNT, CERCAM, ASCC3, F2RL1, ACER3, DDX59-AS1, SYCE2, BTD, AC064853.1, SVIL-AS1, ABR, APOC3, ITGA7
